# endonuclease activity (GO:0004519)

Organism: Caenorhabditis elegans
Source: WormEnrichr library GO Molecular Function GeneRIF Predicted zscore
Set type: genes predicted for the term from their co-expression with genes already linked to it

Genes (200):
aap-1, ani-1, apc-1, apc-17, apr-1, ari-1.4, aspm-1, athp-1, athp-2, atm-1, B0511.12, bath-12, bltp-2, brf-1, btf-1, C08F8.3, C09D4.4, C16C8.12, C27F2.7, C28A5.1, C32D5.10, C49F5.6, C50B6.3, C50E3.5, C50F2.2,
cbd-1, ced-3, ced-9, cfp-1, citk-2, cku-70, clk-2, clsp-1, coh-4, crml-1, cyk-4, D1044.6, dgtr-1, dna-2, dnsn-1, dog-1, dom-3, dpl-1, drp-1, drsh-1, dsb-2, dscc-1, duo-1, duo-3, ect-2,
eri-1, F19B10.5, F23D12.2, F26F2.7, F26G1.1, F31F6.2, F31F6.3, F33E11.3, F46B6.5, F52C6.3, F55A11.4, F55A12.5, F56C9.6, F57C9.4, fbxa-206, fcd-2, gld-3, gldr-2, glh-3, glp-1, gon-14, gon-4, gsox-1, H04D03.2, hcp-1,
hcp-4, heri-1, him-1, him-17, hira-1, hpr-17, hrde-1, hrpk-2, hsr-9, htp-3, icp-1, ifet-1, ima-1, ints-2, ints-7, isw-1, K05C4.4, K09D9.12, K09E3.7, K11H3.4, K12D12.5, klc-1, klp-19, lem-4, lex-1,
lin-54, lotr-1, mbtr-1, mcm-10, mcm-2, mcm-4, mcm-7, meg-2, memi-1, memi-2, mes-1, mes-4, met-2, mex-1, mip-1, mip-2, mre-11, msh-2, msh-6, mut-7, nasp-2, nefr-1, nemp-1, nfi-1, nmy-2,
nos-1, npp-10, npp-14, npp-15, npp-21, npp-3, npp-6, npp-8, orc-1, orc-4, patr-1, pgap-1, pig-1, plk-1, pold-1, pole-1, polq-1, pqn-59, puf-8, R06C7.2, R09A8.2, R119.1, R11D1.1, rcor-1, rict-1,
rif-1.1, rmh-1, rod-1, rsa-2, rtel-1, scc-1, scc-3, sep-1, sin-3, sinh-1, smc-4, smc-5, smc-6, smgl-2, snpc-4, spd-5, spr-5, sqv-5, such-1, sumv-1, sur-2, T07C4.3, T24D1.2, T26A5.2, tim-1,
tlk-1, trcs-2, ubxn-6, W03C9.2, W04A8.6, W09D6.1, wago-1, wdr-5.3, wee-1.3, Y119C1A.1, Y24F12A.1, Y37H2A.18, Y48G1BL.5, Y48G1C.8, Y53C10A.1, Y57A10A.1, Y57A10A.4, Y77E11A.7, ythc-2, zif-1, zim-3, ztf-1, ztf-20, ztf-8, zyg-9
